Gene set: oxidoreductase activity, acting on the ch-ch group of donors, oxygen as acceptor
Species: Homo sapiens
Database: Harmonizome dataset GO Molecular Function Annotations
Description: Catalysis of an oxidation-reduction (redox) reaction in which a CH-CH group acts as a hydrogen or electron donor and reduces oxygen. (Gene Ontology, GO_0016634)
Link: http://amigo.geneontology.org/amigo/term/GO:0016634
Set type: molecular function
Association: gene-molecular function associations from curated gene annotations
Measurement: association by literature curation

Genes (9):
ACAA1 ACADL ACOX1 ACOX2 ACOX3 ACOXL CPOX PPOX RSAD1
